Organism: Homo sapiens
Source: Harmonizome dataset TargetScan Predicted Nonconserved microRNA Targets
Set type: microRNA
Association: target gene-microRNA associations predicted using nonconserved miRNA seed sequences
Measurement: association by computational motif search

Genes (395):
CHRNA2, GTPBP10, SMARCA5, WDR12, ETFDH, RNF146, LRRC34, TLR4, ARHGAP11A, LIMS1, SLC27A2, PDHA2, NDNF, USO1, TMED5, KIAA1210, IQSEC3, WWOX, PDSS2, CCL8, GBP5, NUDT12, MPHOSPH6, SENP5, SLC25A17,
ABCB5, ETV3, TMEM53, GLI3, GPR19, FAM131B, CTNNA3, OCLN, ANKRD18A, TTC14, CWH43, TDRD9, POLR2K, HOXD13, BMP7, LGR6, RNF141, OR4N4, PLEKHA7, IGSF11, RAB21, RDX, HERC6, CLDN16, GLRB,
PPP1R13B, CLGN, FAM218A, SLC66A3, NRP2, DZIP3, ZSCAN29, ISCA1, OLFM3, HNRNPLL, PPM1B, BPNT1, TEX2, HLA-E, IRX5, CDC73, PTGS1, SKA2, CFAP298, LMO7, SERPINA10, CCNJ, LIMA1, OPRM1, IFNGR1,
HK2, IDI1, DMRTA2, VMA12, IL9R, VPS13C, DDX17, TMEM14EP, ZNF549, FAM151B, CLXN, VN1R1, EDIL3, LRAT, BNC1, TPX2, KIAA1549, IL25, KDSR, HHIP, RMDN1, CISD1, LSM8, ZNF678, EIF5B,
TDP2, NCOR1, SLC33A1, IQCJ-SCHIP1, SCHIP1, SLC13A1, KNG1, TNFRSF19, NUS1, PSTPIP2, PMP2, PLEKHA5, EDNRA, TMPRSS12, PUS10, PEX12, LRRC27, STXBP3, MCIDAS, COL8A1, KMT2C, APBB2, CREG2, SGPP1, DLX4,
PAICS, TASOR, CENPS, TRPC5OS, MBD5, FGG, PRPF38A, CARINH, CFL2, DDIT3, MYO7A, RAB27A, GAD1, SMIM43, CCDC112, BRINP2, C8orf34, TPM3, EPM2AIP1, BMP3, ARB2A, INTS6L, LTA4H, EPHA5, PKIB,
SRA1, LIG3, MAPK9, UGT3A1, USP38, CLEC1A, PDE3A, NIPBL, PHYH, WASHC2C, TRAM1, CNOT6, GCFC2, ALDH8A1, DNAH14, KLRC4-KLRK1, CCDC14, EDNRB, SUCO, CYP7A1, CLEC2D, USP9X, KLRK1, AWAT2, LAMP2,
NIFK, SNTN, CDK4, USP28, NUP153, RELN, DRC2, NSA2, NONO, UBA3, SDR42E1, SMAD1, PPP2CB, WIZ, RPE65, CXADR, DARS1, POLQ, ZNF189, SNX30, ZRANB2, MROH8, CHM, MPLKIP, ARHGAP12,
ECT2, CUL4A, ICOS, FNDC3B, YIPF5, SEMA3E, BAZ2A, FAM117B, NATD1, DMC1, PGM3, BAG2, TMEM182, TFCP2, SAPCD2, DEUP1, TSPAN12, WASHC2A, GPM6A, SEC23IP, COG6, ARLN, UGT2B7, TTF1, ANXA10,
SACM1L, RBBP6, KLHL18, SENP2, SLC35A3, HDAC8, VPS26A, ATP1A4, FOXM1, DDO, RPL31, CHMP2A, MAGEB1, IBTK, PCSK6, GOLPH3, SH3BGRL, PABPC4L, GPAM, LRCH1, CYP4F3, SLC7A8, DGKB, CDC25A, PKP4,
DSC3, DPH3, ANKEF1, ZNF12, MED23, UGT2B28, CWC15, UGT2B10, DCLK1, PLS1, CAVIN2, PTPRQ, TOMM20, UVSSA, SLC14A1, DPPA5, PRDM2, DOCK4, ANKHD1, SFXN1, SPHKAP, OTUD6B, FUS, C1QL3, TBC1D9B,
CCNDBP1, CSN1S1, CISD2, MYO5B, MBD4, SOCS6, GPSM3, RNF19B, SPOP, SLC16A1, SREK1IP1, SC5D, PPP6R3, QTRT2, RNF125, NCBP3, TMEM41B, DNAJB12, TMCC1, SLC25A43, DUSP10, ARL10, MARCHF9, KCNA5, FAM199X,
CLDN22, CCDC25, TPR, SEMA3A, BDH1, CCNG2, SULT1B1, HNRNPUL2, RBM41, VPS36, NIPAL2, DLG1, KCNH8, STK38L, SPPL2C, CALU, CALCOCO2, GABRA2, FBN1, ZNF236, GFM2, GPR137B, SLC22A15, C6orf62, TES,
DDX21, PVR, ACSL5, WDR20, GLYAT, PPM1A, KCTD10, UGT2B4, EEF1A1, GARIN5B, HAT1, CEP120, DDHD2, SLC2A2, UBXN2B, SLC1A3, SAMD3, CDH13, ARFIP1, BCL11B, JAK2, ZNHIT6, NEDD8-MDP1, TMSB15A, CPT2,
MDP1, RPE, BRAP, ZNF518B, ZSCAN26, CAMK1D, IFT80, RAP2C, VXN, IL7, CDC25C, GPR137C, HS3ST3A1, UTY, COPS2, MDM4, FBXO45, AMN1, PRMT6, ADTRP, MCM4, SOX1, SPAG17, FRA10AC1, GPCPD1,
ZNF606, TMSB15B, DIDO1, NMD3, TBCC, NAA30, ZMYND11, WASHC3, NUFIP1, TDG, PM20D2, PDE4DIP, GAPVD1, RPS24, BIVM, ENTPD5, CEP44, ZC2HC1A, ZIC5, ABHD17B

Set: hsa-miR-216b
Link: http://www.targetscan.org/cgi-bin/targetscan/vert_70/targetscan.cgi?mirg=hsa-miR-216b
